GO term: phosphoribosylaminoimidazolesuccinocarboxamide synthase activity
Species: Homo sapiens
Database: Gene Ontology annotations
Description: Catalysis of the reaction: 5-amino-1-(5-phospho-D-ribosyl)imidazole-4-carboxylate + L-aspartate + ATP = (2S)-2-[5-amino-1-(5-phospho-beta-D-ribosyl)imidazole-4-carboxamido]succinate + ADP + 2 H+ + phosphate.
Identifier: GO:0004639
Parent terms: is a acid-amino acid ligase activity
Aspect: molecular function
Evidence codes: EXP inferred from experiment; IBA biological aspect of ancestor; IDA direct assay; IEA electronic annotation; IMP mutant phenotype; TAS traceable author statement

Genes annotated directly (1):
- PAICS (phosphoribosylaminoimidazole carboxylase and phosphoribosylaminoimidazolesuccinocarboxamide synthase): enables, EXP PMID:17224163; TAS PMID:2253271; IDA PMID:27590927; IMP PMID:31600779; 2 more
